autosomal recessive cutis laxa type IID
Caenorhabditis elegans, Alliance of Genome Resources disease annotations

An autosomal recessive cutis laxa type II classic type that is characterized by generalized skin wrinkling with sparse subcutaneous fat and dysmorphic progeroid facial featuret and that has material basis in homozygous mutation in the ATP6V1A gene on chromosome 3q13.

Identifier: DOID:0070129
Synonyms: ARCL2D; AUTOSOMAL RECESSIVE CUTIS LAXA TYPE 2D
Parent terms: is a autosomal recessive cutis laxa type II classic type
Evidence codes: IEA electronic annotation

Associated genes (1):
- vha-13 (V-type proton ATPase catalytic subunit A): implicated via orthology, IEA based on ATP6V1A (Hsa)
